ZFP36
Homo sapiens, miEAA, miRTarBase mature

microRNAs (53):
hsa-miR-4525, hsa-miR-3152-5p, hsa-miR-5700, hsa-miR-6778-3p, hsa-miR-6829-3p, hsa-miR-6077, hsa-miR-625-5p, hsa-miR-1299, hsa-miR-4745-5p, hsa-miR-4665-5p, hsa-miR-4472, hsa-miR-3175, hsa-miR-92a-2-5p, hsa-miR-6791-3p, hsa-miR-6888-5p, hsa-miR-6870-5p, hsa-miR-5698, hsa-miR-27a-3p, hsa-miR-4723-5p, hsa-miR-1275, hsa-miR-6836-3p, hsa-miR-17-3p, hsa-miR-7111-5p, hsa-miR-6134, hsa-miR-4481,
hsa-miR-27b-3p, hsa-miR-126-5p, hsa-miR-6721-5p, hsa-miR-6731-5p, hsa-miR-4317, hsa-miR-516b-5p, hsa-miR-586, hsa-miR-4447, hsa-miR-4763-3p, hsa-miR-4493, hsa-miR-605-3p, hsa-miR-5706, hsa-miR-9500, hsa-miR-5010-5p, hsa-miR-346, hsa-miR-6798-5p, hsa-miR-6853-3p, hsa-miR-4524a-3p, hsa-miR-29a-3p, hsa-miR-4782-5p, hsa-miR-155-5p, hsa-miR-6126, hsa-miR-513a-5p, hsa-miR-1207-5p, hsa-miR-6793-5p,
hsa-miR-569, hsa-miR-8085, hsa-miR-4795-3p
